Organism: Homo sapiens
Source: Rat Genome Database disease ontology annotations
Evidence codes: IAGP association of genotype and phenotype

Genes annotated directly (1):
- PUF60 (poly(U) binding splicing factor 60): IAGP from ClinVar; IAGP from OMIM; IAGP from ClinVar PMID:18059478; 2 more

Disease: Verheij Syndrome
Identifier: DOID:9003952
Synonyms: 8Q24.3 MICRODELETION SYNDROME; chromosome 8q24.3 deletion syndrome; INTELLECTUAL DISABILITY-CARDIAC ANOMALIES-SHORT STATURE-JOINT LAXITY SYNDROME; PUF60-RELATED DISORDER; VRJS
Parent terms: is a bone development disease; is a syndrome; is a Facies; is a Growth Disorders; is a Multiple Abnormalities; is a Psychomotor Disorders; is a Craniofacial Abnormalities
